Organism: Mus musculus
Source: Alliance of Genome Resources disease annotations
Evidence codes: IEA electronic annotation; TAS traceable author statement

Associated genes (21):
- Adamts9 (ADAM metallopeptidase with thrombospondin type 1 motif 9): implicated via orthology, IEA based on adamts9 (Dre)
- Col1a2 (collagen, type I, alpha 2): implicated via orthology, IEA based on col1a2 (Dre)
- Elp1 (elongator complex protein 1): implicated via orthology, IEA based on ELP1 (Hsa)
- Fbn1 (fibrillin 1): implicated via orthology, IEA based on FBN1 (Hsa)
- Fbn2 (fibrillin 2): implicated via orthology, IEA based on FBN2 (Hsa)
- Fgfr3 (fibroblast growth factor receptor 3): implicated, TAS (Fgfr3<tm1Dor>) PMID:25852647
- Hoxa11 (homeobox A11): marker via orthology, IEA based on Hoxa11 (Rno)
- Hoxc10 (homeobox C10): marker via orthology, IEA based on Hoxc10 (Rno)
- Hoxd10 (homeobox D10): marker via orthology, IEA based on Hoxd10 (Rno)
- Hoxd11 (homeobox D11): marker via orthology, IEA based on Hoxd11 (Rno)
- Hvf: implicated, TAS (Hvf) PMID:30283900
- Inppl1 (inositol polyphosphate phosphatase-like 1): implicated via orthology, IEA based on inppl1a (Dre)
- Mmp1a (matrix metallopeptidase 1a (interstitial collagenase)): marker via orthology, IEA based on Mmp1 (Rno)
- Ptk7 (PTK7 protein tyrosine kinase 7): implicated via orthology, IEA based on ptk7a (Dre)
- Rin2 (Ras and Rab interactor 2): implicated via orthology, IEA based on RIN2 (Hsa)
- Slc10a7 (solute carrier family 10 (sodium/bile acid cotransporter family), member 7): implicated via orthology, IEA based on SLC10A7 (Hsa)
- Sspo (SCO-spondin): implicated via orthology, IEA based on sspo (Dre)
- Tbx6 (T-box 6): implicated via orthology, IEA based on tbx6 (Dre)
- Tph1 (tryptophan hydroxylase 1): implicated via orthology, IEA based on TPH1 (Hsa)
- Wwtr1 (WW domain containing transcription regulator 1): implicated via orthology, IEA based on wwtr1 (Dre)
- Yap1 (yes-associated protein 1): implicated via orthology, IEA based on yap1 (Dre)

Further genes annotated to more specific terms (25):
Zmynd10, Kif7, Katnb1, Dnah10, Myh7, Dpy19l1, Prmt5, Adgrg6, Trpv4, Kif6, Pax7, Fkbp14, Dhrs3, Myh6, Slc39a8, Selenon, Dpy19l2, Ptpn11, Dnaaf1, Odad3, Flnb, Slc6a9, Ppp2r3d, Mbtps1, Runx3

Disease: scoliosis
A bone structure disease characterized by an appreciable lateral deviation in the normally straight vertical line of the spine.
Identifier: DOID:0060249
Synonyms: scolioses
Parent terms: is a bone structure disease; is a Spinal Curvatures
Child terms with annotated genes: idiopathic scoliosis (19); craniosynostosis-scoliosis syndrome (1); congenital myopathy 19 (1); spondylocarpotarsal synostosis syndrome (3); rigid spine muscular dystrophy 1 (1); parastremmatic dwarfism (1); Kyphoscoliosis (1)
